hsa-miR-34a-3p
Homo sapiens, DIANA-TarBase v9

Targets supported by HITS-CLIP (567):
NRAS, GABARAP, TAOK3, FBH1, TRPS1, TNKS2, GOT1, DPYSL2, BPNT2, ARF4, ZBTB39, PPIC, UBAP2L, ZNF862, CLN8, DNAJC13, SNRPD3, MAF1, NUP160, NDUFA1, TLCD5, NAPB, TRAPPC11, EHMT1, PATL1,
LONRF1, EP300, GBA2, H2BC21, ABCB1, DHDDS, CANT1, BMERB1, SMARCC2, ARHGEF12, DLGAP5, KIF1C, CADPS, ANXA11, GFPT1, LHFPL6, MYH10, ZDHHC3, GMPS, SLC7A11, PRKAR2B, MTHFD1, RNF11, DMTF1, ENSG00000283228,
IQGAP2, ARID2, TENT2, SYBU, IL1RAPL1, MAPKAPK2, FOS, RPS6KA6, PPP1CC, CDC23, ISCU, STK10, PBRM1, CBX5, DMXL2, GNPDA1, SLC4A1AP, TAF2, ATXN7L3B, ARHGAP5, MGAT2, ETF1, ELF5, NBR1, TBL1XR1,
ANXA6, CAB39, CSNK2A2, UFL1, FOLH1, CCDC186, DIAPH1, YLPM1, KCNC2, CPT2, CAMK2A, MYCBP, CAMLG, TMED8, SNX16, EPRS1, RSBN1, RPS6KA3, NRDC, TEX10, NMT1, MAP3K4, PSAP, TENT4A, DENND11,
RAP2B, UBR4, HDLBP, ASXL1, WWC2, SLC6A14, CSRNP3, ACTR10, RTTN, RBM25, SEC11A, PIBF1, RASAL2, IRF6, ZMYM2, ZFP91, HAPLN4, TMEM185A, ZBTB20, CNOT6, TPR, LUC7L3, SLITRK1, ARPP21, FBP1,
CGNL1, SLC16A9, NCAM2, KLF6, ADSS2, VCPIP1, VPS35, UQCC1, RUFY2, NRG1, L1CAM, SKIL, LDHA, ZW10, CRYL1, NDUFV1, ANKRD50, HADHA, DIP2A, REPS1, ADIPOR2, YTHDF3, SPTAN1, EEA1, MAPK6,
ARPP19, OGT, TENT4B, AKAP6, RECQL, TXNDC16, NR6A1, SYNM, PFKL, MED6, TIAM1, MYH9, PTK2, GGT1, DCP1A, RXFP3, PER1, PCDH19, AFTPH, ZNF503, FIG4, PAICS, UROD, CSTF2, SAMHD1,
CACNA1E, DPP6, ANO4, KPNB1, EXTL2, NUDT16L1, CDS2, MMGT1, ATPAF1, GTF3C3, CSE1L, SLC61A1, GLB1, UBL5, VPS13C, SOD2, PAPSS1, CHD7, TRIP12, MSANTD7, MACROH2A1, FSTL1, ME3, FAM135A, SESTD1,
ZDHHC20, FGF14, PLEKHA5, TARS1, KIAA0319L, NETO2, RNF216, U2AF1, DICER1, SF3B3, CPEB3, XPOT, CNOT1, TRIM39, PAFAH1B1, UBE3C, IARS2, SLC4A10, JAGN1, WDR75, C1orf216, MAP2, MAP1A, WAPL, RPL11,
PTPN9, FAM171A1, CHD6, PRLR, AK5, AMBRA1, PRICKLE3, HERC2, BRPF3, PCDH18, SLIT1, ACTN4, UGGT2, BBX, BAZ2B, SLC33A1, SMAD1, HIPK1, DLST, ANK3, TAX1BP1, MAP3K11, SENP6, USP9Y, PSMB4,
PPM1K, SCFD1, XRN2, NAA50, APAF1, SPIN1, TJP1, HMGCS1, IARS1, FUBP1, RER1, RRP1B, SLC60A1, SOS2, TLN2, VPS50, BEND7, MAP1B, DOCK9, IDH3B, DSTYK, SOS1, ENSG00000285816, SEPHS2, ZDHHC21,
TM9SF3, PLBD2, ARHGAP21, SOCS5, ENSG00000284952, FAM222B, TIMP2, MDN1, MAGI1, PDE3A, PRX, ZBTB10, RABIF, ITPRID2, GGNBP2, DSP, TSPYL2, ATP2B4, RANBP9, HNRNPA0, IQGAP1, SFT2D2, PPM1A, EXOSC10, SLC38A2,
ARL5B, NOP14, SYN3, KLHL42, DYNLL2, ZFHX3, RORB, CSRP1, DDX28, STAG1, KIAA1549L, XRCC5, SSTR2, CASK, GPN3, GRB10, FCHO2, ANK2, ACTN1, SLC24A4, LSM3, LRRK1, TMEM161B, CMTM4, BLTP2,
SEMA3C, RHOBTB3, SF3B2, GCC2, RAB5B, TMTC1, TSC2, RELN, TOP1, ADCY1, ENSG00000256861, CADM2, FAR1, MED13L, NDFIP2, SMYD3, DYNC1LI1, SNX6, USP32, KIF21A, PSMC2, CUL4B, MCL1, TOP2B, ME1,
SCN2A, ACSL3, CCT5, UBA1, ENSG00000286268, CDK19, HERC1, MAPK8, TBC1D31, SDHA, LAMC1, UBE2N, EXOC4, GNAS, RFTN2, TMEM178B, ROCK1, SPRYD3, AGO2, RAB14, NECAP1, ORC2, POLA2, NTRK2, PPHLN1,
LRP12, INHBB, G3BP2, USP24, CAMK2G, CHST10, RBMXL1, IPO9, PPP1R12A, PARVA, HPCAL1, NUP188, COIL, ANKH, GPAT4, CACHD1, RAP1GDS1, RRAGA, EDRF1, LARS1, SLC12A2, SLC44A1, ICE1, CDK17, API5,
VDAC3, CLIC4, MGA, ESYT2, ZYG11B, CNST, TACC1, STK26, POLA1, SCN8A, AP4B1, MFSD8, PSEN1, SMARCD3, ENSG00000283765, ENPP5, FRS2, TBC1D19, CEP192, AGPAT5, H4C1, LRPPRC, STMN1, RC3H1, ZNF521,
GALNT4, SRSF8, SALL2, BUB3, CCNT1, RNGTT, CAPRIN1, LOC128125816, SUCLG1, BBS5, ARHGAP19-SLIT1, CBX1, HYOU1, MCCC1, KSR2, DNAJC1, ASB2, PLPPR5, FEM1C, URM1, STX6, PI4KB, SPPL3, USP8, TANC1,
FOXN3, PIP4K2A, TANC2, CUL3, UBL3, PKP4, MTHFD1L, BICD2, RFC1, RABGAP1L, MAST4, CINP, ARHGAP19, ERAL1, E2F3, GIT2, MRPS9, UFD1, ZNF462, BUD31, PSMD13, MPRIP, GFRA1, SLCO1A2, ARID4A,
HCN1, CNOT6L, KBTBD11-OT1, VSTM2A, MFAP3L, LAPTM4A, UBN2, TSPAN13, MIER1, GREB1, PRKDC, NSG1, SEH1L, ZBTB21, USP53, PABIR1, ZFC3H1, TFAP2C, ACIN1, DEPTOR, CLASP1, POLDIP2, UNC13A, SIK2, VLDLR,
CREBL2, RYR2, DIABLO, TXN2, LRRC4, GRM2, DARS1, SCAMP4, ERP29, PSMD3, UBR3, PUM1, GALNT18, NCBP1, CUL4A, MYO5C, ILF3, HSPA2, GCN1, PARD3B, PLAA, NINL, MRS2, BUB1, PLXNB3,
ELF1, TARS2, ATRX, TMUB2, FUT9, ENSG00000286001, SETDB2, PCBP2, AKAP1, MSL2, MAOB, KIF4A, STARD10, CSMD1, KLHL13, ZC3H12B, ENSG00000262526, ATXN10, FAT1, UBR5, RIF1, TBCK, POLR3C, DOP1A, STXBP3,
PLXNA4, PITPNM2, GTF3C4, CANX, DOCK4, EP400, SRGAP1, ARFGEF2, SEMA6D, WDTC1, ARL5A, GLCE, IVD, DDX43, ROBO2, RLIM, NANS

Targets supported by HITS-CLIP, PAR-CLIP (12):
ANKRD17, BRD2, CCNI, FMR1, MACF1, POC1B-GALNT4, SETX, SLC25A3, SP1, STRAP, UBQLN1, ZNF711

Targets supported by HITS-CLIP, qCLASH (3):
- DUSP1 (dual specificity phosphatase 1)
- ECHS1 (enoyl-CoA hydratase, short chain 1)
- HSPA8 (heat shock protein family A (Hsp70) member 8)

Targets supported by Luciferase Reporter Assay (1):
CTNNB1

Targets supported by Luciferase Reporter Assay, qPCR (1):
XIAP

Targets supported by PAR-CLIP (72):
ABLIM1, ATP13A3, AXIN1, BET1, CADM1, CCND1, CD53, CDK13, CDKN1A, CEBPG, DAND5, DAP3, DCAF10, DDIT4, DHX9, DLG5, ENSG00000241489, FEM1B, FGF2, FRYL, INMT, IQSEC1, ITGAV, KDM5B, KMT2A,
LAMTOR1, LATS2, MAP3K7, MARCHF9, MBP, MCFD2, MCRIP1, MMP27, MTA3, MTMR7, MYCN, MYLIP, NR1D2, NXN, PARD6B, PCF11, PELI1, PIK3C2A, POLR3A, PPP4R1, PRKAR1A, PTPN11, RAB23, RAD54L2, RC3H2,
RPL3, RPS6KB1, RPS8, SCD, SLC16A3, SLC5A3, SLC6A5, SNX31, SUSD6, TMEM107, TNFRSF11A, TNRC6A, U2SURP, UBE2G1, UBE2J1, UBE2K, UPF1, USO1, VWDE, YARS1, ZBED5, ZIC2

Targets supported by qCLASH (14):
- IDE (insulin degrading enzyme)
- KLF11 (KLF transcription factor 11)
- MTMR1 (myotubularin related protein 1)
- NOMO1 (NODAL modulator 1)
- PAF1 (PAF1 component of Paf1/RNA polymerase II complex)
- PKD1 (polycystin 1, transient receptor potential channel interacting)
- PLP2 (proteolipid protein 2)
- RPS3A (ribosomal protein S3A)
- SGK1 (serum/glucocorticoid regulated kinase 1)
- SLC25A36 (solute carrier family 25 member 36)
- SLC35F5 (solute carrier family 35 member F5)
- SUCLA2 (succinate-CoA ligase ADP-forming subunit beta)
- TAF15 (TATA-box binding protein associated factor 15)
- UFSP2 (UFM1 specific peptidase 2)
